Organism: Homo sapiens
Source: miEAA, miRTarBase mature

microRNAs (54):
- hsa-miR-1265
- hsa-miR-129-5p
- hsa-miR-1304-3p
- hsa-miR-1307-3p
- hsa-miR-143-3p
- hsa-miR-1976
- hsa-miR-19a-5p
- hsa-miR-19b-1-5p
- hsa-miR-19b-2-5p
- hsa-miR-2392
- hsa-miR-2682-3p
- hsa-miR-329-5p
- hsa-miR-3674
- hsa-miR-375-3p
- hsa-miR-377-5p
- hsa-miR-4279
- hsa-miR-4284
- hsa-miR-450b-3p
- hsa-miR-4638-5p
- hsa-miR-4654
- hsa-miR-4659a-5p
- hsa-miR-4659b-5p
- hsa-miR-4713-3p
- hsa-miR-4716-5p
- hsa-miR-4722-3p
- hsa-miR-4732-5p
- hsa-miR-4769-5p
- hsa-miR-4770
- hsa-miR-4772-3p
- hsa-miR-4776-3p
- hsa-miR-498-5p
- hsa-miR-5187-5p
- hsa-miR-526b-5p
- hsa-miR-541-3p
- hsa-miR-5590-5p
- hsa-miR-6086
- hsa-miR-6088
- hsa-miR-638
- hsa-miR-654-5p
- hsa-miR-655-5p
- hsa-miR-6716-5p
- hsa-miR-6727-3p
- hsa-miR-6728-5p
- hsa-miR-6741-3p
- hsa-miR-6747-3p
- hsa-miR-6769a-5p
- hsa-miR-6769b-5p
- hsa-miR-6781-3p
- hsa-miR-6819-3p
- hsa-miR-6869-5p
- hsa-miR-6877-3p
- hsa-miR-6890-3p
- hsa-miR-769-3p
- hsa-miR-92a-2-5p

microRNA set: SP110
